Phenotype: decreased SMN complex assembly
Species: Schizosaccharomyces pombe
Database: PomBase single-locus phenotype annotations
Description: A cellular process phenotype observed in the vegetative growth phase of the life cycle in which the occurrence of SMN complex assembly is decreased.
Identifier: FYPO:0007720
Synonyms: decreased SMN complex assembly during vegetative growth; reduced SMN complex assembly
Parent terms: is a abnormal SMN complex assembly

Genes whose perturbation gives this phenotype (1):
- smn1 (SMN complex subunit Smn1/Gem1): smn1-A134E (amino_acid_mutation, Not assayed or wild type, gel electrophoresis) PMID:33754639; smn1-S130D (amino_acid_mutation, Not assayed or wild type, gel electrophoresis) PMID:33754639
